Organism: Mus musculus
Source: Institute of Bioinformatics, Enrichment Map gene sets
Note: members projected from human orthologs

Genes (27):
- Akt1 (Akt serine/threonine kinase 1)
- Cbl (Cbl proto-oncogene)
- Cebpb (CCAAT/enhancer binding protein beta)
- Crk (Crk proto-oncogene, adaptor protein)
- Crkl (Crk like proto-oncogene, adaptor protein)
- Egfr (epidermal growth factor receptor)
- Hoxa10 (homeobox A10)
- Ifngr1 (interferon gamma receptor 1)
- Irf1 (interferon regulatory factor 1)
- Irf2 (interferon regulatory factor 2)
- Irf8 (interferon regulatory factor 8)
- Jak1 (Janus kinase 1)
- Jak2 (Janus kinase 2)
- Mapk1 (mitogen-activated protein kinase 1)
- Mapk11 (mitogen-activated protein kinase 11)
- Mapk14 (mitogen-activated protein kinase 14)
- Mapk3 (mitogen-activated protein kinase 3)
- Mapk8 (mitogen-activated protein kinase 8)
- Pla2g4a (phospholipase A2, group IVA (cytosolic, calcium-dependent))
- Plcg2 (phospholipase C, gamma 2)
- Prkcq (protein kinase C, theta)
- Raf1 (Raf1 proto-oncogene, serine/threonine kinase)
- Spi1 (Spi-1 proto-oncogene)
- Stat1 (signal transducer and activator of transcription 1)
- Stat3 (signal transducer and activator of transcription 3)
- Stat5a (signal transducer and activator of transcription 5A)
- Stat6 (signal transducer and activator of transcription 6)

Pathway: IFN-gamma
